Organism: Xenopus laevis
Source: Gene Ontology annotations
Aspect: biological process
Evidence codes: IEA electronic annotation

Genes annotated directly (2):
- serpine2.L (serpin peptidase inhibitor, clade E (nexin, plasminogen activator inhibitor type 1), member 2 L homeolog): acts upstream of or within, IEA
- serpine2.S (serpin peptidase inhibitor, clade E (nexin, plasminogen activator inhibitor type 1), member 2 S homeolog): acts upstream of or within, IEA

GO term: multi-multicellular organism process
A multicellular organism process which involves another multicellular organism of the same or different species.
Identifier: GO:0044706
Parent terms: is a multicellular organismal process
